Organism: Homo sapiens
Source: miEAA, miRWalk GO mature

microRNAs (12):
hsa-let-7b-5p, hsa-let-7e-5p, hsa-miR-1-3p, hsa-miR-1229-3p, hsa-miR-183-5p, hsa-miR-192-5p, hsa-miR-193b-3p, hsa-miR-215-5p, hsa-miR-24-3p, hsa-miR-324-3p, hsa-miR-324-5p, hsa-miR-34a-5p

microRNA set: GO0043137 dna replication removal of rna primer
